# Midgut_epithelium

Organism: Homo sapiens
Source: Enrichr library Jensen TISSUES
Set type: genes or proteins expressed in a tissue or cell type
Resource: http://tissues.jensenlab.org/

Genes (13):
- PANX2 (pannexin 2)
- GANC (glucosidase alpha, neutral C)
- WWC1 (WW and C2 domain containing 1)
- ANPEP (alanyl aminopeptidase, membrane)
- CDH17 (cadherin 17)
- ATP6V1C2 (ATPase H+ transporting V1 subunit C2)
- SLC4A11 (solute carrier family 4 member 11)
- MYORG (myogenesis regulating glycosidase)
- WFDC12 (WAP four-disulfide core domain 12)
- MINDY3 (MINDY lysine 48 deubiquitinase 3)
- GPR148 (G protein-coupled receptor 148)
- PDCD11 (programmed cell death 11)
- ADSL (adenylosuccinate lyase)
